FOXL2 (forkhead box L2)
Homo sapiens, ChIP-Atlas target genes

Method: ChIP-seq peaks within 5 kb of the transcription start site, averaged over public experiments; at most 1,000 genes are listed

Genes ranked by mean peak score (1000):
NXPH2, CARD16, DAPK3, MMP20, IL20, CBLL1, CMTM6, C1QTNF7, BAHCC1, MIS18BP1, ERG, ARHGAP22, HIBADH, RNF44, CDHR2, NEDD4, HACL1, BTD, SYNPO, ARHGEF17, TBC1D1, LURAP1L, LRRC61, SIRT1, PLAU,
TYRO3, EXOSC2, PROC, BIRC7, CYP1B1, LIMS1, SMCHD1, UPP1, DISP1, SLC35F2, RAP1A, SMAD3, TMCC1, ELF2, SLC8A1, MFSD6, TPRG1L, TFPI, TES, LAPTM4B, TMEM268, F2, MACO1, PIM1, METTL17,
PPP1R12B, CDK17, DDI2, DUSP11, C2orf78, NDE1, MARF1, C18orf63, SLC26A11, SGSH, MAN1A2, VAC14, TNIP1, HCAR3, TYRP1, RBPJ, IL7R, TUBG1, RETREG3, TXNIP, ETV5, ZMIZ1, SLC25A45, FRMD8, TMED2,
HSD11B1, SMAD7, ZBTB10, NEU2, ANKRD34B, JADE2, WDR48, SCN11A, JAK1, GPD2, PAPSS2, FIS1, NR1D2, NKIRAS1, RBBP5, ANKRD40, RNF103, LMNA, RALGDS, NOP14, GRK4, AGAP3, RBMS2, NEDD4L, CENPA,
SEC31A, MELK, SAXO5, ARIH1, ME3, TGIF1, NDUFAF6, CCNE2, SERPIND1, MSR1, SERPINE2, WEE1, NUP153, DSP, CEP135, TXNRD1, OTUD1, CBX8, DIAPH3, TMTC4, KLHL31, BET1, GSDMD, CCNE1, FNIP2,
LRRC2, KLHL5, CTDSP1, PTPRM, AKAP13, THEM4, VIT, OSGIN2, ITGBL1, H4C5, ISG20, CCN1, UTRN, LENG8, PIH1D1, ALDH16A1, LYRM1, DCUN1D3, PHC2, MEF2D, SULT1C4, KTN1, CASZ1, BCAS3, GPX4,
PPP1R15A, PLEKHA4, SPMIP3, POU2F1, ARB2A, STRIP1, PADI2, SQSTM1, HMGB2, MACIR, HPCAL1, ITPRIP, ESYT1, TRIM34, CTCF, CSPP1, HBP1, DLX3, UHRF2, SMG9, PPP1CB, LRP5, SH3BP5L, TOGARAM1, KLHL28,
CXCL8, CCPG1, PIERCE2, SPATA6L, PLPP6, DPYSL3, TBC1D15, TBL1X, UBL7, ZBTB2, RPS14, TCP11L2, YTHDC1, RB1CC1, BCAT1, KLF7, ZFP91, LPXN, PTPRH, PCNX4, COL3A1, AHCYL1, TLE2, PPP3R1, FOXP1,
MAP3K7CL, H2AZ2, MYO6, ICAM2, SLC25A25, LOC389199, FOCAD, NF1, RNF103-CHMP3, RMND5A, PCIF1, ZNF217, ANK1, KRT18, FRG2C, WDR45, PLCE1, HDGFL2, NAIF1, NEK7, FLRT2, NKAP, HERPUD1, TMEM167B, SNRPB,
INTS9, HMBOX1, BHLHE40, KLHL21, SERTAD4, STMN3, TMEM229B, MYADM, DUSP6, MED25, FUZ, SBF2, MDM2, KDM5B, HPS6, CDK5RAP2, TRMO, ST3GAL3, PCDH18, TOPBP1, TF, AMPD1, DHX40, MTHFD1L, CSRP1,
TIGD2, FDFT1, LINC02902, PEDS1-UBE2V1, PEDS1, PLA2G1B, NFIC, NFIB, UHRF1, EZH1, SCD, KLF9, LNX1, CEBPB, PHLDB2, ZNF585A, DUSP14, EHBP1, ZNF366, USP44, PELO, ITGA1, CAPZA2, SH3BP4, SOX4,
XRN1, DEK, LZTS2, TNFRSF12A, THOC6, HCFC1R1, CLDN6, CDKL4, SNX25, DEPTOR, QSOX1, RUNX1, HEXIM2, KIAA1217, VGLL4, FCHO2, GSDME, RBM34, OR51S1, MYL12A, PIK3IP1, H1-2, TNFAIP1, IFT20, TMOD1,
INPP5K, ACE, GFRA1, CEP120, MPDZ, GYPC, AXDND1, SEC62, AGTPBP1, DST, TMEM59, ZMYND11, SPATS2L, BRAP, ACAD10, MCTP1, UBR5, FAM13A, PGM1, UBALD1, SIAH1, MEIS1, STK31, DUX4, ATL3,
TPCN1, CREB5, ARHGAP10, TRAM1, CDC25C, IMP3, RASGRP3, ZRANB1, H2AZ1, DNAJB14, CD55, MTREX, DHX29, PTPRB, TRUB2, COQ4, AKAP10, LOC388282, PSPH, CCT6A, CDC23, CD109, ARID5B, LAMB3, LIFR,
STAMBPL1, SERPINE1, PHF3, KCNJ16, KLHDC2, BDNF, ARHGDIB, DRC10, ZFAND6, FGD4, BCL10, SLC39A7, RXRB, HSD17B8, GABARAPL1, BCL7A, CPNE2, PSME4, ACYP2, CAMLG, TMEM245, LIN52, ALDH6A1, ASNSD1, ASDURF,
PRDM1, TRIB1, SLC2A14, KRTAP1-5, KRTAP1-4, PXT1, KCTD20, SCNN1A, LTBR, ZFPM2, TRABD2A, IL6ST, CREBL2, NUDT4B, KRTAP4-2, KRTAP4-1, SPON2, KCNN3, DNMBP, MTMR14, NBR1, FMN1, ABLIM1, ANKRD1, PLOD1,
KIAA2013, KLHL4, H4C11, PELI2, TGM4, LRCH1, DHX8, SMYD3, SKA2, PRR11, RALBP1, AGPS, NR2C2, C4orf36, STAMBP, GAB1, AMOTL2, CUL4B, ZBED1, DHRSX, TTC39B, SLC39A14, SASH1, PSMD10, ATG4A,
NDUFS6, MRPL36, CCDC33, LLGL2, YPEL5, ZNF585B, WDR74, GCLM, DHRS3, TAF4B, ASB8, DYSF, CLPX, TECR, DNAJB1, DTNA, CLCN3, GNA12, ZRSR2, RNF111, MMP10, ERLEC1, ASB3, RICTOR, CCDC91,
MAPK10, ZNF740, CSAD, SPC24, S100A13, S100A1, ATXN7, CTSF, NFATC2, SIK3, CTNNA1, TSPAN15, NMT2, ZNF282, RCC2, GSTA1, NEK6, GSTA2, ASPH, WIPI2, VWA5B2, BRIX1, TMEM263, TADA1, VEGFC,
ARHGAP24, MBD1, LRRTM2, ZFR, RIGI, ZNF484, IFI27L2, MIDEAS, KDSR, ZNRF3, CAPN2, PIGF, CRIPT, ZDHHC2, TMEM192, RNF26, RHOBTB2, OTUD7B, TLE3, MYL9, ANK2, SLC17A5, ABHD4, SLC38A9, UBR4,
RAD23A, MTUS1, DYRK2, UMAD1, XPO1, RILP, PPARGC1A, CCDC190, ANKRD36B, NHP2, CASP3, MAZ, KIF14, SPDYE2B, SPDYE2, CXCL6, DENND2B, FST, PDCD4, UTP18, MBTD1, WBP1L, AFF1, SPTBN1, RHEBL1,
GMNN, LRP5L, SIRAL2, TERF2IP, KARS1, FBXO8, CEP44, CNBP, UPK3BL2, APOL2, PEX2, GTF2A1, ZNF764, NOL4L, SHOC1, WDR37, HTATSF1, NNMT, ZNF571, ZNF540, SNAP23, FOXB1, EXOC6B, UBE2H, KRAS,
ZSWIM8, CHCHD1, SOX12, ATF3, ARHGEF18, MARCKS, TSPAN4, POLR2L, HIPK1, CTDSP2, DERL3, CLEC2B, SRSF10, CHD9, EGLN1, NEXN, GPR19, MARCHF8, H1-10, BIN1, MED28, PLS1, ZNF460, UBALD2, TRMT61A,
P3H2, RAF1, PI4K2A, MAFK, TTF2, ALDH18A1, NDST2, CRY1, IFT46, EMC8, COX4I1, DNAJB4, CHRNA9, FNDC1, MTDH, FAT4, PIWIL4, STRADA, CSGALNACT2, SLC39A10, CALD1, KCTD3, PIGX, CEP19, AP2M1,
RNF217, BRD3, ENOX2, DUSP1, WDR36, DDX49, COPE, FRAT2, HOXC9, RGS10, SLC41A2, MINPP1, ZBTB38, CTSS, SUN3, ZNF565, ZNF146, IKZF2, MARCHF7, CNOT1, DRC8, INTS1, RAP2A, ZMAT2, BROX,
AIDA, XRN2, ELOVL3, SLC2A12, DOCK9, SMC6, GEN1, MT2A, ITPR2, PAM, FOS, TYW1, SBDS, MAT2B, SUFU, ACTR1A, KAT6A, PHF19, FBL, CNNM3, PTPN3, SKIDA1, SCHIP1, DGLUCY, SNX29,
TBC1D17, AKT1S1, RHBDF1, MPG, MALT1, HNRNPUL1, JCAD, ABR, LSM1, NCAPH, TBX3, GJD2, BRMS1L, TPK1, OR4E2, OR4E1, GPR176, PAPPA, NCOA4, FRAT1, EPS15, HEXB, KANK1, CBLB, DUS2,
DDX28, MRPL19, TRIP10, GPR108, ADM, NAA16, MTRF1, MND1, RRM2B, ZNF106, SDHD, BCAR3, CCDC9B, TDP1, EFCAB11, ALDH3B1, SPATA9, RHOBTB3, C11orf42, MOXD1, MRPS30, KLRD1, ENAM, CAV1, SYNE3,
CKAP2, OSBPL1A, ARIH2, ABCC10, RPGR, TNFAIP3, ATF7-NPFF, ATF7, EPC2, DOCK1, IL22RA1, YOD1, PFKFB2, HNMT, ECT2, DNAJB2, RARB, MAML3, SLFN12L, KIZ, GPR63, NRP2, BCAS2, SGMS2, ISCA1,
FRG2, TTI2, EPSTI1, CAVIN2, TSC1, GFI1B, GLYATL1, MITF, CPOX, SLC29A3, CDK12, ZBTB20, LONRF1, RGMB, KLHL15, ABCD4, ABTB1, TMEM50A, EAPP, ELF1, VOPP1, PLPP3, FOXK1, SFXN2, ARL3,
DUSP10, TUSC1, SLC11A2, UBE2C, CENPF, ABAT, STX5, SLC9D1, DCUN1D2, PRMT2IP, PRDM10, PCMTD1, CHST3, TRIM2, HES7, ALOXE3, SSBP3, ETAA1, TCEANC, EXOC6, TMBIM6, NOCT, DHTKD1, THEMIS2, YPEL3,
TBX6, SUGT1, NME9, ITPK1, SLC2A2, NFKBIA, PEX5L, SERPINB8, KIF27, AMD1, SLC12A6, OPN5, COL7A1, HIVEP2, SRI, C7orf57, ST3GAL2, ZNF655, HEXIM1, TBXAS1, PNISR, TPP2, EXO1, EIF3J, UBR2,
TIMM9, KIAA0586, NUPR1, LAPTM4A, GAD1, ELFN2, BEND7, KDM6B, LRRC25, MYCT1, STK11, COG3, BIN3, NCOA7, SPDYE1, AADAT, RBFOX2, SPAAR, MKLN1, CLP1, RNF113B, MAP4, CTPS1, TMEM140, KLF15,
ARHGAP21, C1QTNF9B, CFAP300, ZFAND4, INSYN2A, CDH11, PAPOLA, PFKL, RASGEF1B, BMP6, CPEB3, PPFIBP2, CLIP4, IFT70B, PLEKHA5, HAO2, CEP68, RHOG, NUDC, ABCC3, CYTIP, ING3, SEC24B, CCL20, WBP4,
FER, KIFAP3, ANXA1, TCF4, STK35, RNASE9, TCF7L2, CFLAR, THBS1, IKBIP, APAF1, WASF2, TTYH1, CDK19, TENM3, FAAP20, H3C6, TANK, E2F3, AKT2, SCARB1, NQO2, GLO1, RPTN, TOR1A,
SP4, LARS2, CCNG2, AP5Z1, HRCT1, TMCO2, NUP50, UBE2D3, CISD2, JMY, STXBP3, C11orf24, PRKAB2, H3C10, H2BC13, H2AC13, DBP, PTMS, HOXC6, ATP6V1C2, MEF2C, AMPD3, RPS15A, CORO1C, PIP5K1A,
ESM1, FBXW11, RP2, DPAGT1, C2CD2L, USP24, C1orf105, NFX1, TUT4, STARD10, AP4E1, KLHDC8A, RBM17, CSRNP1, BBC3, LZTS1, MB21D2, ALDH1B1, HOXC4, CDKN2AIP, MBNL1, VASN, NEDD9, THAP5, PLEKHA8,
DNAJB9, SERINC2, OGA, AKAP9, MBNL2, SIRT4, TTC33, BMPER, ZNF182, SPACA5B, SPACA5, DDX17, ZFAND5, CIMAP1C, ITPKC, COQ8B, ARRDC3, VPS36, RIF1, GNGT1, HEG1, SLC3A1, TTC23, RASA3, LRRC28,
RHD, GNG12, BANK1, GRIA4, FAM222B, CENPE, SPIDR, SCG2, RELA, RGPD6, RAD51AP1, FERRY3, IFI35, ATXN3, ATP6V1B2, RNF187, UACA, LGALS8, FN1, LTBP1, IVNS1ABP, TXK, EFHB, UQCRC1, ECHDC3,
STAT1, REV3L, GRK6, WFS1, ABLIM3, ANKRD28, FBXL4, PER1, ATP6V0E1, PNOC, RFFL, CRIP1, POLE3, C9orf43, WDR46, PFDN6, PANK2, MTPAP, EFHC1, H2BC11, H2AC11, TMED8, SAMD15, CREBRF, NAXD
